GO term: CCAAT-binding factor complex
Species: Schizosaccharomyces pombe
Database: Gene Ontology annotations
Description: A heteromeric transcription factor complex that binds to the CCAAT-box upstream of promoters; functions as both an activator and a repressor, depending on its interacting cofactors. Typically trimeric consisting of NFYA, NFYB and NFYC subunits. In Saccharomyces, it activates the transcription of genes in response to growth in a nonfermentable carbon source and consists of four known subunits: HAP2, HAP3, HAP4 and HAP5.
Identifier: GO:0016602
Parent terms: is a RNA polymerase II transcription regulator complex
Aspect: cellular component
Evidence codes: EXP inferred from experiment; IBA biological aspect of ancestor; IEA electronic annotation; IMP mutant phenotype

Genes annotated directly (4):
- php3 (CCAAT-binding factor complex subunit Php3): part of, EXP PMID:39747188; IEA; IBA
- php2 (CCAAT-binding factor complex subunit Php2): part of, IMP PMID:16963626; EXP PMID:39747188; IMP PMID:9372932; IEA
- php4 (CCAAT-binding factor complex repressor Php4): part of, EXP PMID:16963626
- php5 (CCAAT-binding factor complex histone fold subunit Php5): part of, EXP PMID:39747188; IMP PMID:9372932; IBA
